SNU1079
Homo sapiens, Harmonizome dataset CCLE Cell Line Gene Mutation Profiles

cell line derived from biliary_tract (Cancer Cell Line Encyclopedia)

Set type: cell line
Association: gene-cell line associations by mutation of gene in cell line
Measurement: gene mutation by hybrid capture sequencing

Genes (74):
- GRIK1 (glutamate ionotropic receptor kainate type subunit 1)
- ABCC3 (ATP binding cassette subfamily C member 3)
- NSD2 (nuclear receptor binding SET domain protein 2)
- PIK3C2A (phosphatidylinositol-4-phosphate 3-kinase catalytic subunit type 2 alpha)
- RIMS2 (regulating synaptic membrane exocytosis 2)
- DGKB (diacylglycerol kinase beta)
- EPHA2 (EPH receptor A2)
- PCDH15 (protocadherin related 15)
- MAML3 (mastermind like transcriptional coactivator 3)
- KLK7 (kallikrein related peptidase 7)
- RECQL4 (RecQ like helicase 4)
- GRK1 (G protein-coupled receptor kinase 1)
- GRB7 (growth factor receptor bound protein 7)
- IGF1R (insulin like growth factor 1 receptor)
- CNTRL (centriolin)
- SRC (SRC proto-oncogene, non-receptor tyrosine kinase)
- NR1H2 (nuclear receptor subfamily 1 group H member 2)
- NPM1 (nucleophosmin 1)
- VEGFC (vascular endothelial growth factor C)
- IDH1 (isocitrate dehydrogenase (NADP(+)) 1)
- NCOA3 (nuclear receptor coactivator 3)
- AURKC (aurora kinase C)
- CCND2 (cyclin D2)
- CLTCL1 (clathrin heavy chain like 1)
- ATR (ATR checkpoint kinase)
- CSMD3 (CUB and Sushi multiple domains 3)
- EPHA6 (EPH receptor A6)
- GLG1 (golgi glycoprotein 1)
- PRKCB (protein kinase C beta)
- LATS2 (large tumor suppressor kinase 2)
- STK31 (serine/threonine kinase 31)
- NFIA (nuclear factor I A)
- MCM3AP (minichromosome maintenance complex component 3 associated protein)
- AFF3 (ALF transcription elongation factor 3)
- TTN (titin)
- ROCK2 (Rho associated coiled-coil containing protein kinase 2)
- CDH2 (cadherin 2)
- P2RX7 (purinergic receptor P2X 7)
- FN1 (fibronectin 1)
- FOXP1 (forkhead box P1)
- DNMT3B (DNA methyltransferase 3 beta)
- PAX3 (paired box 3)
- MCM3AP-AS1 (MCM3AP antisense RNA 1)
- RPS6KB1 (ribosomal protein S6 kinase B1)
- EPHB1 (EPH receptor B1)
- MAP3K14 (mitogen-activated protein kinase kinase kinase 14)
- SOS1 (SOS Ras/Rac guanine nucleotide exchange factor 1)
- CHD8 (chromodomain helicase DNA binding protein 8)
- GUCY2C (guanylate cyclase 2C)
- ADAMTS19 (ADAM metallopeptidase with thrombospondin type 1 motif 19)
- CXCL12 (C-X-C motif chemokine ligand 12)
- MYLK (myosin light chain kinase)
- ANAPC5 (anaphase promoting complex subunit 5)
- INPP5D (inositol polyphosphate-5-phosphatase D)
- CACNB2 (calcium voltage-gated channel auxiliary subunit beta 2)
- PRKDC (protein kinase, DNA-activated, catalytic subunit)
- GRIA3 (glutamate ionotropic receptor AMPA type subunit 3)
- GAS7 (growth arrest specific 7)
- KSR1 (kinase suppressor of ras 1)
- TNRC6B (trinucleotide repeat containing adaptor 6B)
- ADAM28 (ADAM metallopeptidase domain 28)
- BMP4 (bone morphogenetic protein 4)
- GLI3 (GLI family zinc finger 3)
- PGR (progesterone receptor)
- KAT6B (lysine acetyltransferase 6B)
- NCAM1 (neural cell adhesion molecule 1)
- MECOM (MDS1 and EVI1 complex locus)
- CUBN (cubilin)
- ILK (integrin linked kinase)
- ZBTB16 (zinc finger and BTB domain containing 16)
- EPHA5 (EPH receptor A5)
- CARD10 (caspase recruitment domain family member 10)
- CDK11B (cyclin dependent kinase 11B)
- SIRT1 (sirtuin 1)
